# JARID2 (jumonji and AT-rich interaction domain containing 2) (part 1 of 2)

Organism: Homo sapiens
Source: GTRD 20.06
Method: at least one ChIP-seq meta-cluster of the factor in the promoter, -1000 to +100 bp from the transcription start site

Bound genes (5282):
A1BG-AS1 A2M-AS1 AAAS AACS AADAT AAR2 AATF ABCA17P ABCB4 ABCB8 ABCC12 ABCC3 ABCC4 ABCC8 ABCC9 ABCF3 ABCG1 ABCG2 ABCG4 ABHD1 ABHD12B ABHD13 ABHD14A ABHD14A-ACY1 ABHD14B
ABHD15 ABHD17C ABHD5 ABHD6 ABLIM2 ABO ABR ABTB3 AC002094.4 AC002310.2 AC002368.1 AC002456.1 AC003101.2 AC003986.1 AC003986.2 AC003986.3 AC004080.1 AC004080.2 AC004080.4 AC004882.2 AC005041.3 AC005224.1 AC005225.2 AC005332.4 AC005486.1
AC005597.1 AC005746.2 AC005779.2 AC006026.3 AC006299.1 AC006449.6 AC006450.1 AC007375.3 AC007405.2 AC007563.2 AC007656.2 AC007993.2 AC008060.2 AC008115.1 AC008406.3 AC008443.4 AC008525.2 AC008543.5 AC008555.3 AC008736.2 AC008738.1 AC008738.5 AC008808.1 AC008808.2 AC008897.2
AC009061.1 AC009292.2 AC009336.1 AC009336.2 AC009487.1 AC009487.3 AC009531.1 AC009720.1 AC009812.1 AC010198.1 AC010223.1 AC010487.3 AC010980.1 AC010997.2 AC010997.3 AC010997.5 AC011474.2 AC011484.1 AC012531.1 AC012574.1 AC013731.1 AC015712.7 AC015726.2 AC015849.2 AC015912.3
AC015917.2 AC016405.2 AC016737.2 AC016877.3 AC018553.1 AC018553.2 AC018680.1 AC018730.1 AC019257.2 AC020765.2 AC021016.3 AC021188.1 AC021739.2 AC022113.1 AC022182.1 AC022509.3 AC022613.2 AC023137.1 AC023794.5 AC024909.1 AC025048.1 AC025437.4 AC025580.3 AC026688.2 AC026691.1
AC027243.1 AC027449.1 AC027451.1 AC027682.6 AC034206.1 AC040934.1 AC061961.1 AC064801.1 AC068205.1 AC068205.2 AC068389.2 AC068790.6 AC068831.6 AC068987.2 AC073046.1 AC073842.2 AC073862.1 AC074099.1 AC078909.1 AC079313.2 AC079790.1 AC079834.2 AC080013.5 AC084262.1 AC084809.1
AC084864.1 AC087392.5 AC087752.3 AC090236.2 AC090360.1 AC090630.1 AC091045.1 AC091179.1 AC091564.5 AC091588.1 AC092171.4 AC092535.4 AC092667.1 AC092675.2 AC092807.3 AC093152.1 AC093620.1 AC093702.1 AC093904.1 AC097358.2 AC097639.1 AC097724.1 AC098828.2 AC098850.2 AC099684.3
AC099786.1 AC100791.2 AC103702.1 AC103724.3 AC104985.1 AC105389.1 AC106738.1 AC106739.1 AC106886.3 AC107373.2 AC109462.2 AC110285.2 AC110285.5 AC110285.6 AC112236.2 AC113194.1 AC114803.1 AC114956.3 AC116021.1 AC116351.2 AC118553.1 AC119427.1 AC121338.2 AC121757.1 AC126177.3
AC126773.6 AC134682.1 AC135178.4 AC138207.4 AC139493.2 AC243547.2 AC243773.1 AC243829.1 AC245014.3 AC254629.1 ACADL ACAN ACAP2 ACCS ACER2 ACHE ACOT12 ACOXL ACP2 ACP7 ACSF3 ACSL1 ACSL3 ACSL6 ACSS1
ACSS3 ACTA1 ACTA2 ACTL6B ACTN1 ACTN2 ACVR1 ACVR1C ACVRL1 ACY3 ADA ADAM11 ADAM12 ADAM19 ADAM33 ADAM3A ADAMTS1 ADAMTS12 ADAMTS15 ADAMTS16 ADAMTS16-DT ADAMTS17 ADAMTS18 ADAMTS19 ADAMTS2
ADAMTS3 ADAMTS5 ADAMTS7P4 ADAMTS8 ADAMTS9 ADAMTS9-AS2 ADAMTSL1 ADAMTSL2 ADAMTSL3 ADAMTSL4 ADAP2 ADARB1 ADCY1 ADCY3 ADCY4 ADCY8 ADCY9 ADCYAP1 ADD3 ADD3-AS1 ADGRA1 ADGRA2 ADGRA3P1 ADGRB2 ADGRB3
ADGRG6 ADGRL3 ADGRL4 ADGRV1 ADHFE1 ADNP ADORA2A ADORA2A-AS1 ADORA2B ADPRH ADRA1A ADRA1B ADRA1D ADRA2A ADRA2B ADRA2C ADRB1 ADRB3 AEBP1 AF106564.1 AF131216.4 AF186192.3 AF213884.3 AFAP1L1 AFAP1L2
AFF1 AFF2 AFF3 AFG2B AGAP2 AGAP3 AGO2 AGO3 AGPAT2 AGPAT3 AGPAT5 AGPS-DT AGRN AGTR1 AHCY AHI1-DT AHNAK AHNAK2 AHRR AIFM3 AJAP1 AJUBA AK2 AK4 AK5
AK7 AKAP12 AKAP19 AKAP7 AL008718.2 AL023806.1 AL023881.1 AL033528.2 AL035425.2 AL035701.1 AL049874.3 AL109976.1 AL118522.1 AL121578.3 AL121761.1 AL133396.2 AL135960.1 AL136307.1 AL136982.7 AL137026.1 AL137060.3 AL138885.2 AL139130.1 AL139384.2 AL139420.2
AL158211.2 AL158211.3 AL160313.1 AL161669.3 AL161772.1 AL161938.1 AL162412.1 AL162595.2 AL162713.1 AL353593.1 AL353608.1 AL353732.1 AL354811.1 AL354892.1 AL358613.2 AL359317.1 AL359397.1 AL359764.1 AL360182.2 AL365436.2 AL390066.1 AL390294.1 AL390866.1 AL392172.1 AL442128.2
AL445237.1 AL445288.1 AL445490.1 AL450344.3 AL450992.1 AL499627.2 AL512604.3 AL512625.2 AL513211.1 AL513327.1 AL589843.1 AL591222.1 AL591845.1 AL596087.3 AL606970.2 AL627171.1 AL645608.7 AL645608.8 AL645924.1 AL645939.4 ALDH1A2 ALDH1A3 ALDH1A3-AS1 ALDH4A1 ALDH5A1
ALG11 ALG2 ALG6 ALG8 ALKAL1 ALKAL2 ALMS1 ALOX12B ALOX15 ALOX5 ALX1 ALX3 AMACR AMD1 AMDHD1 AMIGO2 AMN AMOTL1 AMPD3 AMPH AMZ1 ANAPC13 ANAPC5 ANGPTL4 ANK1
ANK2 ANKAR ANKDD1A ANKDD1B ANKH ANKHD1 ANKMY1 ANKRD10 ANKRD19P ANKRD20A8P ANKRD24 ANKRD27 ANKRD29 ANKRD30B ANKRD33B ANKRD34B ANKRD36 ANKRD36BP2 ANKRD37 ANKRD53 ANKRD63 ANKS1B ANKS6 ANO1 ANO10
ANO2 ANO4 ANO9 ANP32A ANP32B ANPEP ANTXR2 ANXA2R ANXA2R-AS1 ANXA3 ANXA4 AOPEP AP000282.1 AP000350.5 AP000547.3 AP000697.1 AP000721.2 AP000894.3 AP000936.1 AP001107.2 AP001107.3 AP001363.2 AP001453.1 AP001972.4 AP002478.2
AP003555.2 AP003680.1 AP005264.1 AP3B1 AP3M2 AP3S1 AP3S2 AP5B1 APBA1 APBA2 APBB1 APBB1IP APBB2 APCDD1 APCDD1L APCDD1L-DT APH1B APLF APOB APPL1 AQP4 AQP4-AS1 AQP5 ARAP1 ARAP2
ARB2A AREG ARF3 ARFGAP3 ARFGEF1 ARFGEF1-DT ARFGEF3 ARFIP1 ARHGAP20 ARHGAP21 ARHGAP27 ARHGAP27P1-BPTFP1-KPNA2P3 ARHGAP29-AS1 ARHGAP32 ARHGAP36 ARHGAP40 ARHGAP6 ARHGAP9 ARHGDIG ARHGEF1 ARHGEF11 ARHGEF16 ARHGEF17 ARHGEF26-AS1 ARHGEF28
ARHGEF3 ARHGEF37 ARHGEF4 ARHGEF4-AS1 ARHGEF7 ARID2 ARID3C ARID5A ARID5B ARK2C ARL10 ARL4C ARL6IP5 ARPIN ARPIN-AP3S2 ARPP21 ARRDC2 ARRDC3 ARSG ARSK ARV1 ARVCF ARX ASAH2B ASAP1
ASB6 ASCC3 ASCL1 ASCL2 ASH2LP3 ASIC1 ASIC2 ASIC3 ASIC4 ASL ASPH ASPNAT ASPSCR1 ASRGL1 ASTE1 ASTN1 ASXL3 ATF2 ATF3 ATF7IP2 ATG12 ATL2 ATMIN ATOH8 ATOX1
ATP10A ATP10D ATP12A ATP13A4 ATP2A3 ATP2B1 ATP2B1-AS1 ATP2B2 ATP2B3 ATP5F1E ATP5PD ATP6V0A2 ATP6V1B1-AS1 ATP6V1C2 ATP6V1E2 ATP7B ATP8A2 ATP8B1 ATP8B3 ATP8B4 ATXN7 ATXN7L1 ATXN8OS AUH AUNIP
AUTS2 AVPR1A AVPR1B AVPR1B-DT AZIN2 B3GALNT1 B3GAT1 B3GAT2 B3GNT4 B3GNT5 B3GNT9 B4GALNT1 B4GALNT2 B4GALNT3 B4GALT7 BAALC BACE1 BAHCC1 BAIAP3 BANK1 BARHL1 BARHL2 BARX1 BARX1-DT BARX2
BASP1 BASP1-AS1 BATF3 BAZ1A-AS1 BBOF1 BBS10 BBS5 BCAN BCAT1 BCL2 BCL2L11 BCL3 BCL7A BCOR BCORL1 BDNF BDP1 BEAN1 BEGAIN BEND6 BEND7 BEST3 BET1 BHLHE22 BHLHE22-AS1
BHLHE23 BHLHE40 BHLHE40-AS1 BHLHE41 BHMT BICC1 BIK BIN1 BIRC2 BIRC3 BIVM BKGD BLOC1S3 BMI1 BMP1 BMP3 BMP4 BMP6 BMP7 BMP8A BMP8B BMPER BMPR1B BMS1P4 BMS1P4-AGAP5
BNC1 BNIP3 BNIP3L BOC BOLL BORCS8 BPNT2 BPTF BRCA2 BRCC3 BRF2 BRINP2 BRINP3 BRINP3-DT BSCL2 BSN-DT BTBD9 BTG2-DT BTG4 BTNL9 C10orf53 C10orf67 C10orf67-AS1 C11orf58 C11orf87
C11orf96 C12orf42 C12orf56 C14orf39 C16orf46 C17orf67 C17orf75 C1orf159 C1orf216 C1orf35 C1orf50 C1orf53 C1QL1 C1QL2 C1QL3 C1QL4 C1QTNF1 C1QTNF2 C1QTNF5 C1QTNF8 C1QTNF9B C1RL C1RL-AS1 C2CD2 C2CD4A
C2CD5 C2orf15 C2orf72 C3orf70 C3orf80 C5orf52 C5orf63 C6orf141 C6orf58 C8orf88 C9 C9orf72 C9orf78 CA10 CA12 CA4 CA7 CA8 CABCOCO1 CABLES1 CABLES2 CABP1-DT CABP7 CABP7-DT CABYR
CACNA1A CACNA1D CACNA1E CACNA1G CACNA1G-AS1 CACNA1H CACNA2D3 CACNA2D4 CACNB3 CACNB4 CACNG2 CACNG4 CACNG6 CACNG8 CADM4 CADPS CALB2 CALCA CALCB CALCR CALHM6 CALY CAMK1D CAMK2B CAMK2D
CAMK2N1 CAMK2N2 CAMSAP1 CAPN12 CAPN14 CAPN2 CAPRIN2 CARD10 CARNMT1 CARS2 CASP2 CASR CASZ1 CATIP-AS1 CATSPER2P2 CATSPERZ CAV2 CAV2-DT CBFB CBLN1 CBLN2 CBR1 CBR3-AS1 CBX2 CBX4
CBX7 CBX8 CC2D2B CCDC126 CCDC140 CCDC149 CCDC170 CCDC175 CCDC178 CCDC186 CCDC194 CCDC3 CCDC38 CCDC69 CCDC7 CCDC85A CCDC88B CCDC88C CCDC88C-DT CCDC97 CCKBR CCNA1 CCNB2 CCND2 CCND3
CCNE2 CCNI2 CCNO CCNO-DT CCNYL1 CCSAP CCT4 CD247 CD274 CD276 CD302 CD44 CD44-DT CD6 CD70 CD8A CD8B CD8B2 CD99 CDC14B CDC20B CDC34 CDC37 CDC42BPB CDC73
CDCA2 CDH1 CDH11 CDH13 CDH18 CDH20 CDH22 CDH23 CDH24 CDH4 CDH7 CDH8 CDHR1 CDK13 CDK14 CDK17 CDK4 CDK5R1 CDK9 CDKL1 CDKN1C CDKN2A CDKN2AIP CDKN2B CDKN2B-AS1
CDKN2C CDO1 CDR2 CDR2-DT CDS1 CDX1 CDX2 CDYL-AS1 CDYL2 CEACAM21 CEBPA-DT CELF2 CELF2-AS1 CELF4 CELF5 CELSR1 CELSR2 CEMIP CENPF CENPVL3 CEP112 CEP120 CEP131 CEP152 CEP170
CEP43 CEP83 CEP83-DT CER1 CERKL CEROX1 CES4A CFAP251 CFAP276 CFAP418 CFAP65-AS1 CFAP73 CFAP74 CFAP92 CFAP97 CFAP97D2 CFAP99 CFTR CGB7 CGREF1 CH25H CHAT CHCHD6 CHCT1 CHD2
CHD5 CHD7 CHGB CHL1 CHN2 CHODL CHPT1 CHRD CHRDL2 CHRM3 CHRNA3 CHRNA4 CHRNA7 CHROMR CHST1 CHST13 CHST8 CHST9 CHSY3 CIAPIN1 CIBAR1 CIBAR1-DT CIDEA CILK1 CIMAP1B
CIP2A CISD3 CISTR CITED1 CITED4 CKB CLCN4 CLCN5 CLCN6 CLDN11 CLDN5 CLEC14A CLEC2L CLIC5 CLIC6 CLIP1 CLIP4 CLMB CLN5 CLN6 CLPSL2 CLSPN CLSTN1 CLTA CLTCL1
CLUL1 CLVS2 CMBL CMPK2 CMTM2 CMTM4 CMTM5 CMTM8 CMYA5 CNBP CNIH2 CNIH3-AS2 CNKSR2 CNKSR3 CNN3 CNNM1 CNNM2 CNPY1 CNR1 CNRIP1 CNTFR CNTNAP2 CNTRL COA1 COCH
COIL COL11A1 COL11A2 COL12A1 COL13A1 COL14A1 COL15A1 COL16A1 COL19A1 COL25A1 COL25A1-DT COL2A1 COL4A3 COL4A4 COL6A2 COL6A4P1 COL8A1 COL8A2 COL9A2 COL9A3 COLEC12 COLGALT2 COMMD1 COMMD2 COMMD3
COMMD3-BMI1 COMP COPB2-DT COPG2 COPZ2 COQ9 CORIN CORO1A CORO2B CORO6 CORO7 CORO7-PAM16 COSMOC COTL1 COX20 COXFA4L2 COXFA4L3 CPAMD8 CPD CPE CPEB1 CPEB1-AS1 CPED1 CPLX1 CPM
CPNE2 CPNE5 CPOX CPSF3 CPT1B CPVL CPXM1 CR1 CRACDL CRACR2B CRBN CREB1 CREG2 CRHR1 CRHR2 CRIP1 CRIP2 CRIPTO CRLF1 CROCCP2 CRPPA CRTAC1 CRTAP CRTC3 CRYBA2
CRYBG1 CRYL1 CRYM CSGALNACT1 CSGALNACT2 CSGALNACT2-DT CSK CSMD1 CSMD3 CSNK2A2 CSPG5 CSRP1 CSRP1-AS1 CSTPP1 CT62 CT66 CT75 CTBS CTDSP1 CTH CTNNA2 CTNNB1 CTNND2 CTPS2 CTR9
CTSC CTSH CTSZ CTXND1 CUL2 CUL4A CUL5 CUL9 CUX1 CUX2 CWH43 CXCL1 CXCL16 CXCL2 CXCL6 CXCR4 CYB5A CYB5D1 CYB5R2 CYGB CYP1B1 CYP1B1-AS1 CYP24A1 CYP26A1 CYP26B1
CYP26C1 CYP27A1 CYP27B1 CYP2A7 CYP2F1 CYP2J2 CYP39A1 CYP7B1 CYRIB CYS1 CYTH1 CYYR1 DAAM1 DAAM2 DAB1 DAB2 DACH1 DACT1 DACT2 DACT3-AS1 DAP DAP-DT DAW1 DBX1 DBX2
DCAF12L2 DCAF17 DCDC2 DCHS2 DCLK1 DCLK2 DCLK3 DCLRE1A DCTD DCTN1 DDAH1 DDHD1 DDHD1-DT DDHD2 DDI2 DDIT4L DDN DDN-AS1 DDX1 DDX25 DDX59 DDX60L DEGS2 DENND11 DENND1A
DENND1B DENND2B DENND2C DENND3 DENND3-AS1 DENND6B DEPDC7 DERA DERL2 DEUP1 DFFBP1 DGAT1 DGAT2 DGAT2-DT DGCR8 DGKE DGKG DGKH DGKI DGKK DGKQ DGKZ DGUOK-AS1 DHDDS DHFR
DHH-AS1 DHRS13 DHX30 DIO3 DIO3OS DIPK1B DIPK1C DIRAS2 DIRAS3 DIRC3 DKK2 DLC1 DLD DLEU2 DLG1 DLG2 DLGAP1 DLGAP2 DLGAP3 DLK1 DLK2 DLL1 DLL3 DLL4 DLX1
DLX2-DT DLX3 DLX4 DLX5 DLX6 DMD DMRT1 DMRT2 DMRT3 DMRTA2 DMTN DNA2 DNAAF11 DNAH8 DNAI3 DNAJB13 DNAJC1 DNAJC22 DNAJC25 DNAJC25-GNG10 DNAJC6 DNAJC9-AS1 DNER DNM3 DNMT3A
DNPEP DNPEP-AS1 DOC2B DOCK10 DOCK8 DOCK9 DOK5 DOK6 DOK7 DOP1B DORIP1 DPCD DPF3 DPH5 DPH5-DT DPP4 DPP7 DPY19L1 DPY19L2 DPY19L2P1 DPY19L2P2 DPY19L2P3 DPY19L2P4 DPYSL2 DPYSL5
DRD1 DRD4 DRD5 DRG1 DRGX DSC3 DSCAM DSCAML1 DSE DSEL-AS1 DSP-AS1 DST DTNA DTNB DTWD1 DTWD2 DTX1 DTX4 DUBR DUOX1 DUOX2 DUOXA1 DUOXA2 DUSP14 DUSP15
DUSP18 DUSP4 DUSP5 DUSP6 DUSP8 DUSP9 DUT DUT-AS1 DUX4L26 DYNC1I1 DYNC2I2 DYNLT2 DYNLT5 DYSF DZIP3 E2F7 E2F8 EBF1 EBF2 EBF3 EBF4 EBLN3P ECE2 ECEL1 ECEL1P2
ECHDC2 ECPAS ECRG4 ECT2L EDARADD EDN1 EDN3 EEA1 EEF1A1P23 EEF1A2 EEF2 EFCC1 EFEMP1 EFHC1 EFHD1 EFHD2 EFNA1 EFNA2 EFNA3 EFNA4 EFNA4-EFNA3 EFNA5 EGFL6 EGFLAM EGFR
EGLN1 EGLN3 EGR3 EHBP1 EHBP1-AS1 EHBP1L1 EHD3 EIF2D EIF3F EIF4E1B EIF4E3 EIF4ENIF1 ELAC1 ELAPOR1 ELAVL1 ELAVL2 ELF1 ELF4 ELFN2 ELK3 ELK4 ELL3 ELMOD1 ELOVL2-AS1 ELOVL3
ELOVL6 ELOVL7 EMILIN2 EMILIN3 EML1 EML5 EML6 EMX1 EMX2 EMX2OS EN1 EN2 EN2-DT ENC1 ENDOV ENOSF1 ENOX1 ENSG00000105889 ENSG00000106540 ENSG00000112541 ENSG00000115239 ENSG00000137843 ENSG00000144455 ENSG00000145391 ENSG00000151067
ENSG00000154874 ENSG00000158169 ENSG00000158747 ENSG00000159216 ENSG00000175170 ENSG00000176933 ENSG00000177738 ENSG00000177822 ENSG00000178882 ENSG00000179277 ENSG00000180071 ENSG00000182621 ENSG00000183514 ENSG00000183929 ENSG00000184012 ENSG00000184303 ENSG00000184523 ENSG00000185960 ENSG00000186448 ENSG00000186493 ENSG00000187952 ENSG00000188365 ENSG00000197536 ENSG00000198948 ENSG00000203321
ENSG00000203706 ENSG00000204053 ENSG00000204055 ENSG00000204121 ENSG00000204791 ENSG00000204860 ENSG00000205360 ENSG00000205361 ENSG00000205534 ENSG00000213438 ENSG00000213866 ENSG00000214077 ENSG00000214273 ENSG00000214646 ENSG00000214812 ENSG00000214999 ENSG00000215326 ENSG00000215802 ENSG00000215838 ENSG00000217801 ENSG00000218175 ENSG00000218586 ENSG00000218672 ENSG00000223495 ENSG00000223612
ENSG00000223723 ENSG00000223749 ENSG00000223813 ENSG00000224149 ENSG00000224277 ENSG00000224318 ENSG00000224334 ENSG00000224555 ENSG00000224680 ENSG00000224713 ENSG00000224806 ENSG00000224807 ENSG00000224825 ENSG00000224854 ENSG00000225138 ENSG00000225156 ENSG00000225173 ENSG00000225194 ENSG00000225216 ENSG00000225264 ENSG00000225302 ENSG00000225386 ENSG00000225398 ENSG00000225422 ENSG00000225446
ENSG00000225506 ENSG00000225774 ENSG00000225813 ENSG00000225880 ENSG00000225905 ENSG00000225938 ENSG00000225978 ENSG00000225981 ENSG00000226330 ENSG00000226355 ENSG00000226363 ENSG00000226425 ENSG00000226435 ENSG00000226747 ENSG00000226767 ENSG00000226819 ENSG00000226886 ENSG00000227001 ENSG00000227014 ENSG00000227036 ENSG00000227141 ENSG00000227175 ENSG00000227195 ENSG00000227295 ENSG00000227398
ENSG00000227438 ENSG00000227713 ENSG00000227799 ENSG00000227817 ENSG00000227946 ENSG00000228158 ENSG00000228293 ENSG00000228322 ENSG00000228485 ENSG00000228616 ENSG00000228791 ENSG00000228835 ENSG00000229068 ENSG00000229106 ENSG00000229204 ENSG00000229358 ENSG00000229782 ENSG00000230039 ENSG00000230124 ENSG00000230183 ENSG00000230185 ENSG00000230500 ENSG00000230521 ENSG00000230641 ENSG00000230690
ENSG00000230832 ENSG00000230866 ENSG00000230910 ENSG00000231069 ENSG00000231147 ENSG00000231154 ENSG00000231170 ENSG00000231228 ENSG00000231441 ENSG00000231566 ENSG00000231585 ENSG00000231711 ENSG00000231764 ENSG00000231808 ENSG00000231840 ENSG00000231881 ENSG00000231920 ENSG00000231991 ENSG00000232022 ENSG00000232185 ENSG00000232187 ENSG00000232202 ENSG00000232298 ENSG00000232480 ENSG00000232789
ENSG00000233008 ENSG00000233246 ENSG00000233509 ENSG00000233529 ENSG00000233639 ENSG00000233673 ENSG00000233720 ENSG00000233723 ENSG00000233850 ENSG00000234233 ENSG00000234336 ENSG00000234350 ENSG00000234595 ENSG00000234627 ENSG00000234688 ENSG00000234695 ENSG00000235013 ENSG00000235021 ENSG00000235051 ENSG00000235058 ENSG00000235108 ENSG00000235151 ENSG00000235159 ENSG00000235189 ENSG00000235501
ENSG00000235559 ENSG00000236107 ENSG00000236153 ENSG00000236200 ENSG00000236333 ENSG00000236355 ENSG00000236822 ENSG00000236894 ENSG00000237004 ENSG00000237092 ENSG00000237380 ENSG00000237398 ENSG00000237499 ENSG00000237517 ENSG00000237637 ENSG00000237669 ENSG00000237863 ENSG00000238225 ENSG00000238287 ENSG00000239445 ENSG00000239523 ENSG00000239552 ENSG00000239607 ENSG00000239881 ENSG00000239911
ENSG00000240063 ENSG00000240429 ENSG00000240875 ENSG00000241146 ENSG00000241532 ENSG00000242759 ENSG00000243024 ENSG00000243479 ENSG00000243766 ENSG00000244153 ENSG00000244300 ENSG00000244561 ENSG00000244649 ENSG00000245526 ENSG00000245552 ENSG00000245694 ENSG00000246095 ENSG00000246100 ENSG00000246263 ENSG00000246448 ENSG00000246596 ENSG00000246877 ENSG00000247381 ENSG00000248050 ENSG00000248127
ENSG00000248587 ENSG00000248999 ENSG00000249116 ENSG00000249141 ENSG00000249249 ENSG00000249330 ENSG00000249421 ENSG00000249599 ENSG00000249738 ENSG00000249740 ENSG00000249741 ENSG00000249996 ENSG00000250039 ENSG00000250103 ENSG00000250222 ENSG00000250238 ENSG00000250243 ENSG00000250264 ENSG00000250339 ENSG00000250343 ENSG00000250344 ENSG00000250377 ENSG00000250385 ENSG00000250432 ENSG00000250448
ENSG00000250538 ENSG00000250600 ENSG00000250622 ENSG00000250634 ENSG00000250654 ENSG00000250692 ENSG00000250705 ENSG00000250770 ENSG00000250850 ENSG00000250979 ENSG00000251118 ENSG00000251131 ENSG00000251151 ENSG00000251209 ENSG00000251322 ENSG00000251405 ENSG00000251450 ENSG00000251508 ENSG00000251569 ENSG00000251604 ENSG00000251670 ENSG00000251680 ENSG00000252850 ENSG00000253125 ENSG00000253379
ENSG00000253395 ENSG00000253549 ENSG00000253552 ENSG00000253563 ENSG00000253582 ENSG00000253603 ENSG00000253669 ENSG00000253688 ENSG00000253919 ENSG00000254010 ENSG00000254067 ENSG00000254348 ENSG00000254481 ENSG00000254670 ENSG00000254706 ENSG00000254906 ENSG00000255093 ENSG00000255136 ENSG00000255145 ENSG00000255254 ENSG00000255595 ENSG00000255838 ENSG00000255864 ENSG00000255872 ENSG00000255916
ENSG00000256030 ENSG00000256248 ENSG00000256632 ENSG00000256717 ENSG00000256825 ENSG00000256925 ENSG00000256951 ENSG00000257126 ENSG00000257129 ENSG00000257135 ENSG00000257319 ENSG00000257341 ENSG00000257582 ENSG00000257767 ENSG00000257830 ENSG00000257935 ENSG00000258197 ENSG00000258256 ENSG00000258285 ENSG00000258457 ENSG00000258507 ENSG00000258569 ENSG00000258633 ENSG00000258754 ENSG00000258957
ENSG00000259054 ENSG00000259191 ENSG00000259251 ENSG00000259275 ENSG00000259280 ENSG00000259285 ENSG00000259319 ENSG00000259353 ENSG00000259374 ENSG00000259461 ENSG00000259475 ENSG00000259580 ENSG00000259603 ENSG00000259609 ENSG00000259725 ENSG00000259738 ENSG00000259753 ENSG00000259827 ENSG00000259863 ENSG00000259917 ENSG00000259923 ENSG00000260000 ENSG00000260057 ENSG00000260148 ENSG00000260173
ENSG00000260213 ENSG00000260249 ENSG00000260281 ENSG00000260282 ENSG00000260430 ENSG00000260549 ENSG00000260572 ENSG00000260641 ENSG00000260678 ENSG00000260944 ENSG00000260992 ENSG00000261226 ENSG00000261514 ENSG00000261559 ENSG00000261575 ENSG00000261614 ENSG00000261730 ENSG00000262879 ENSG00000263146 ENSG00000263917 ENSG00000263958 ENSG00000264148 ENSG00000264589 ENSG00000264714 ENSG00000264834
ENSG00000265008 ENSG00000265015 ENSG00000265028 ENSG00000265179 ENSG00000265690 ENSG00000265982 ENSG00000266013 ENSG00000266149 ENSG00000266865 ENSG00000267046 ENSG00000267121 ENSG00000267140 ENSG00000267142 ENSG00000267166 ENSG00000267239 ENSG00000267280 ENSG00000267299 ENSG00000267312 ENSG00000267417 ENSG00000267472 ENSG00000267475 ENSG00000267629 ENSG00000267642 ENSG00000267662 ENSG00000267699
ENSG00000267737 ENSG00000267799 ENSG00000269019 ENSG00000269037 ENSG00000269118 ENSG00000269139 ENSG00000269547 ENSG00000269755 ENSG00000269800 ENSG00000269961 ENSG00000270299 ENSG00000270330 ENSG00000270412 ENSG00000270504 ENSG00000270607 ENSG00000270705 ENSG00000270982 ENSG00000271071 ENSG00000271180 ENSG00000271192 ENSG00000271200 ENSG00000271474 ENSG00000271581 ENSG00000271707 ENSG00000271727
ENSG00000271784 ENSG00000271857 ENSG00000271938 ENSG00000272057 ENSG00000272078 ENSG00000272139 ENSG00000272269 ENSG00000272282 ENSG00000272297 ENSG00000272438 ENSG00000272502 ENSG00000272692 ENSG00000272734 ENSG00000272801 ENSG00000272822 ENSG00000272894 ENSG00000272967 ENSG00000272980 ENSG00000273046 ENSG00000273049 ENSG00000273084 ENSG00000273167 ENSG00000273179 ENSG00000273341 ENSG00000273433
ENSG00000273472 ENSG00000273537 ENSG00000273628 ENSG00000273677 ENSG00000273750 ENSG00000273908 ENSG00000273961 ENSG00000274269 ENSG00000274310 ENSG00000274396 ENSG00000274430 ENSG00000274520 ENSG00000274547 ENSG00000274709 ENSG00000274817 ENSG00000274864 ENSG00000274874 ENSG00000274915 ENSG00000275038 ENSG00000275585 ENSG00000275589 ENSG00000275630 ENSG00000275693 ENSG00000276048 ENSG00000276087
ENSG00000276141 ENSG00000276229 ENSG00000276302 ENSG00000276496 ENSG00000276528 ENSG00000276530 ENSG00000276538 ENSG00000276609 ENSG00000276670 ENSG00000276680 ENSG00000276771 ENSG00000276784 ENSG00000276859 ENSG00000276958 ENSG00000277119 ENSG00000277129 ENSG00000277199 ENSG00000277311 ENSG00000277444 ENSG00000277469 ENSG00000277542 ENSG00000277553 ENSG00000277694 ENSG00000277764 ENSG00000277809
ENSG00000277966 ENSG00000277994 ENSG00000278020 ENSG00000278045 ENSG00000278334 ENSG00000278708 ENSG00000278822 ENSG00000278905 ENSG00000278934 ENSG00000278957 ENSG00000278966 ENSG00000278982 ENSG00000279065 ENSG00000279286 ENSG00000279296 ENSG00000279393 ENSG00000279437 ENSG00000279444 ENSG00000279446 ENSG00000279599 ENSG00000279609 ENSG00000279631 ENSG00000279673 ENSG00000279692 ENSG00000279725
ENSG00000279840 ENSG00000279956 ENSG00000280222 ENSG00000280262 ENSG00000280295 ENSG00000280303 ENSG00000280406 ENSG00000280414 ENSG00000280417 ENSG00000280916 ENSG00000281273 ENSG00000281769 ENSG00000281880 ENSG00000282033 ENSG00000282527 ENSG00000282728 ENSG00000282840 ENSG00000282933 ENSG00000282988 ENSG00000283010 ENSG00000283143 ENSG00000283151 ENSG00000283208 ENSG00000283233 ENSG00000283321
ENSG00000283332 ENSG00000283430 ENSG00000283518 ENSG00000283529 ENSG00000283580 ENSG00000283619 ENTPD2 ENTPD3 ENTREP2 EOMES EPAS1 EPB41L1 EPB41L3 EPB41L4A EPB41L4A-DT EPC1 EPC1-AS1 EPDR1 EPG5 EPHA10 EPHA4 EPHA5 EPHA5-AS1 EPHA6 EPHA8
EPHX1 EPHX2 EPHX4 EPIST EPO EPS15L1 EPS8 EPS8L1 EPSTI1 ERAP1 ERBB4 ERBIN ERCC6L EREG ERFE ERG ERICH1 ERICH3 ERICH5 ERICH6 ERICH6-AS1 ERLEC1 ERMARD ERN2 ERO1B
ESAM ESAM-AS1 ESPN ESR1 ESRRB ESRRG ESX1 ESYT2 ETS1 ETV5 ETV7 EVA1C EVX1 EVX1-AS EVX2 EWSAT1 EXD2 EXO5 EXOSC9 EXT2 EXTL3 EYA1 EYA2 EYA4 F12
F2R F3 F7 FAAH FABP5P3 FADS6 FAM110C FAM111A FAM111B FAM120A FAM120AOS FAM120B FAM131B-AS2 FAM135B FAM13C FAM149A FAM162B FAM163A FAM171A1 FAM171B FAM174B FAM184B FAM20A FAM20C FAM218A
FAM222A FAM227B FAM228B FAM229B FAM237A FAM237B FAM43A FAM53A FAM53B FAM66B FAM78A FAM81A FAM89A FAM8A1 FAM91A1 FARP1 FAS FAT1 FAXC FBH1 FBLL1 FBLN1 FBLN2 FBLN5 FBLN7
FBN1 FBN1-DT FBN2 FBP1 FBRS FBXL13 FBXL14 FBXL16 FBXL5 FBXL8 FBXO17 FBXO2 FBXO32 FBXO34 FBXO34-AS1 FBXO39 FBXO48 FBXO6 FBXW7 FCRLB FDXR FENDRR FER FER1L4 FEV
FEZF1 FEZF1-AS1 FEZF2 FFAR4 FGF12 FGF13 FGF14 FGF14-AS2 FGF14-IT1 FGF17 FGF20 FGF3 FGF5 FGF8 FGF9 FGFR4 FGFRL1 FGR FHL1 FHOD3 FIBCD1 FIGLA FILIP1L FJX1 FKBP4
FKBP9 FLI1 FLJ12825 FLNC FLRT2 FLRT2-AS1 FLT1 FLT3 FLT4 FLVCR2 FMNL1 FMNL1-AS1 FNDC1 FNDC1-AS1 FNDC4 FNDC5 FOCAD-AS1 FOSL1 FOSL2 FOSL2-AS1 FOXA1 FOXA2 FOXB1 FOXB2 FOXC1
FOXC2 FOXD1 FOXD2 FOXD3 FOXD3-AS1 FOXD4 FOXE1 FOXE3 FOXF1 FOXF2 FOXG1 FOXI2 FOXI3 FOXJ2 FOXK2 FOXL1 FOXL2NB FOXN3 FOXN4 FOXO1B FOXO4 FOXP1 FOXP2 FOXP4 FOXP4-AS1
FOXQ1 FPGS FRA10AC1 FREM3 FRMD3 FRMD4B FRMD5 FRMPD1 FRRS1L FRS3 FRY FRZB FSIP2 FSTL4 FSTL5 FTCDNL1 FUT9 FXN FYRD1 FYTTD1 FZD1 FZD10 FZD10-AS1 FZD4-DT FZD6
